Relations of Homo sapiens PCDHB8 in curated interaction databases, through Pathway Commons

PCDHB8 interacts with CFTR (BioGRID) [PMID 17110338]; PCDHB3 (BioGRID) [PMID 33961781].